Organism: Arabidopsis thaliana
Source: Gene Ontology annotations
Aspect: biological process
Evidence codes: IGI genetic interaction; IMP mutant phenotype

Genes annotated directly (2):
- AT3G29185 (glutamate NMDA receptor subunit epsilon-1, putative (DUF3598)): acts upstream of or within, IMP PMID:30012777
- EMB3011 (RNA helicase family protein): acts upstream of or within, IGI with DCL1 PMID:25902521

Further genes annotated to more specific terms (10):
- AT1G45000 (AAA-type ATPase family protein)
- AT1G64490 (DEK, chromatin associated protein)
- AT5G09240 (ssDNA-binding transcriptional regulator)
- AT5G17410 (Spc97 / Spc98 family of spindle pole body (SBP) component)
- AT5G42060 (DEK, chromatin associated protein)
- KELP (transcriptional coactivator p15 (PC4) family protein (KELP))
- KIWI (ssDNA-binding transcriptional regulator)
- MAP65-1 (microtubule-associated proteins 65-1)
- RPT4A (regulatory particle triple-A ATPase 4A)
- SPC98 (spindle pole body component 98)

GO term: positive regulation of protein-containing complex assembly
Any process that activates or increases the frequency, rate or extent of protein complex assembly.
Identifier: GO:0031334
Synonyms: up regulation of protein complex assembly; up-regulation of protein complex assembly; upregulation of protein complex assembly
Parent terms: is a regulation of protein-containing complex assembly; is a positive regulation of cellular component biogenesis; is a positive regulation of cellular component organization
Regulates: positively regulates protein-containing complex assembly
Child terms with annotated genes: positive regulation of protein polymerization (3); positive regulation of RNA polymerase II transcription preinitiation complex assembly (7)
